Organism: Homo sapiens
Source: ChEA3 tissue library, ovary
Content: genes co-expressed with the factor in samples of this tissue

Co-expressed genes (300):
ZNF714, ZNF430, PM20D2, GALC, PTK2, GABRG3, TRIM58, MTCO3P39, HSPB2, LA16C-349E11.1, PRDM13, PDE12, SLC35A3, ZNF506, RPL41P2, NEFHP1, BLOC1S6, GABRA5, NEFH, CFAP251, ARL17A, YIPF4, MTCO1P48, GS1-184P14.2, SOX1,
RP11-216M21.4, CTCFL, RP11-34P1.2, SFTA3, NKX2-1, ZNF26, KIAA1328, RPAP2, GNGT2, NECTIN4-AS1, OTOP2, ZNF7, MICOS10P3, FAM228B, MYLK3, AL691477.1, OXTR, RP11-814E24.1, IGHVII-30-43, MIPOL1, NOPCHAP1, COX6A1P2, MEIOC, RP11-82H13.2, L2HGDH,
ZNF708, AC093826.1, SEMA3D, ASB3, WDPCP, GPALPP1, ZNF519, SCAI, AC007347.1, LY6K, CATSPERZ, CLN5, ZNF283, YIPF6, C12orf76, OPHN1, PCDHA4, ESX1, CH507-145C22.2, AP000936.1, BARHL2, MAB21L3, AC092933.4, AL596220.1, ADAMTSL3,
AC073657.1, ASTN2, NLRP10, ATP9B, DUXAP6, ACTR3BP2, ZNF738, MTO1, FAM221A, LRRC57, ZSCAN30, AC090154.1, CCDC122, ARMC10, COCH, ZBTB8A, HNRNPA1P54, HOOK3, STK33, KLRD1, SAG, ZNF426, FRK, RAP1GAP2, SLC25A40,
UBE2J1, TSPYL5, ZNF493, TCP11, ZNF681, AGO3, AC131263.1, PLEKHG4, ODF2L, LYRM2, RP11-45P15.2, TBC1D8B, AL132640.1, MAEA, CDKL5, ZNF626, SLC35E3, FAM241A, RP11-187C18.4, STAG3, AC004824.1, AC004824.2, CFAP69, ZNF623, CCDC125,
FSIP2, DMAC2L, CTB-159G17.3, RHOBTB3, ZNF43, RP11-740C1.2, RP11-124L9.2, SKINT1L, PEX26, MORC4, ZNF66, XAGE1B, CYB5R5, AD000091.3, PCSK5, GNRHR2, TRIM59, AC144838.2, ZNF124, RNF41, NUPR1, TMEM106B, ABCC9, TINF2, TSPAN10,
OR2T8, MTCYBP15, NEGR1, TOGARAM2, ZNF100, MTCO1P49, PTPN4, MTND2P20, MPV17L, MTND5P17, PSMA2P3, SUGT1, HHLA1, ABHD12B, ELOVL2, HHLA2, CT476828.21, CT476828.5, CRCP, RP11-561N12.6, CYB5R4, CTD-2054N24.1, HLA-DQA1, RP11-59E19.3, TIA1,
MTND2P7, TCAF2, MROH7, DPPA4, IL36R, ZBTB25, CGAS, HELB, SLFN13, CTC-523E23.10, EEF1A1P6, AL354828.2, FHL2, INTU, RASEF, CHP2, TMEM209, KANSL3, MTND2P33, PHIP, SSTR2, RIMBP3, PSG9, ZC3H11D, TSLIG2,
PUS7L, BUB1, DDHD1, NUP42, METTL2B, NRK, MTND2P22, VN1R17P, AC018717.2, CCNT2P1, CCT6B, MRPL42, EVX2, RP5-1009N12.1, RPS10, RPS3A, LYRM7, SSTR5, ADAMTS4, LIMA1, SOD2, TMEM212, ZYX, CTD-2557P19.4, FAABTP,
CLUHP5, REXO1L1P, FAF2P1, TMEM45A, HIGD1AP1, UBXN2A, EPB41L4A, NPW, AC009060.1, RP11-111M22.2, CSH2, G2E3, ZNF445, ZNF844, ZNF440, DUXAP9, FMN2, NPM1P40, STAG2, MRGPRF, HMGN2P6, SERTAD4BP, SLC4A1APP2, TMEM67, TRIM72,
RP11-234B24.5, RPL36AP15, CFAP53P1, PABPC1P12, TMEM263, ZNF585B, TUBB4AP1, GINS3, MTCO1P47, DUX4L19, AP4S1, C4orf36, ZNF737, PPME1, MPTX1, TMPO, AL353898.1, CCNT2, NEFMP1, MTND5P23, POU2AF1, ZNF627, CTA-369K23.1, IGHVII-20-3, KANSL1L,
PEAK1, AC007326.1, MTND2P13, RP11-361M4.1, HMGB3P13, RP11-68D16.2, GABPB2, ZNF250, PIPSL, RPL23AP97, RP11-673E1.3, DFFA, SFT2D2, CT476828.20, GABRP, ZNF791, DPH1, PPP1R26P3, ZNF829, MTND2P4, KLHL24, ZNF273, RP11-25D10.2, AC008565.1, XPNPEP3

Transcription factor: ZNF431 (zinc finger protein 431)
